developmental and epileptic encephalopathy 11
Danio rerio, Alliance of Genome Resources disease annotations

A developmental and epileptic encephalopathy characterized by infantile onset of refractory seizures, delayed neurologic development, and persistent neurologic abnormalities that has material basis in heterozygous mutation in the SCN2A gene on chromosome 2q24.

Identifier: DOID:0080421
Synonyms: DEE11; early infantile epileptic encephalopathy 11; EIEE11; SCN2A-RELATED GENERALIZED EPILEPSY WITH FEBRILE SEIZURES PLUS
Parent terms: is a early infantile epileptic encephalopathy; is a autosomal dominant disease; is a developmental and epileptic encephalopathy
Evidence codes: IEA electronic annotation

Associated genes (1):
- scn1lab (sodium channel, voltage-gated, type I like, alpha b): implicated via orthology, IEA based on SCN2A (Hsa)
